Organism: Danio rerio
Source: Alliance of Genome Resources curated wild-type expression
Aspect: zebrafish anatomy

Genes expressed here (3):
- anos1a (anosmin 1a): (Adult, RNA in situ) PMID:22472058
- gad1b (glutamate decarboxylase 1b): (Adult, RNA in situ) PMID:19673006
- prok2 (prokineticin 2): (Adult, RNA in situ) PMID:20102264

Structure: tertiary gustatory nucleus
Diencephalic nucleus which is located ventral to the medial preglomerular nucleus in the caudal tuberculum. From Neuroanatomy of the Zebrafish Brain.
Identifier: ZFA:0000448
Parent terms: is a diencephalic nucleus; part of caudal tuberculum; part of gustatory system
